Organism: Mus musculus
Source: Rat Genome Database disease ontology annotations
Evidence codes: IEP expression pattern; IGI genetic interaction; IMP mutant phenotype; ISO sequence orthology

Genes annotated directly (25):
- Ptgs2 (prostaglandin-endoperoxide synthase 2): ISO PMID:21048090
- Map3k5 (mitogen-activated protein kinase kinase kinase 5): ISO PMID:24126891
- Nfkbia (nuclear factor of kappa light polypeptide gene enhancer in B cells inhibitor, alpha): ISO PMID:20199666
- Nos2 (nitric oxide synthase 2, inducible): ISO PMID:12562562
- Elane (elastase, neutrophil expressed): IMP PMID:18276796
- Gadd45a (growth arrest and DNA-damage-inducible 45 alpha): IMP PMID:19124556
- Tlr2 (toll-like receptor 2): treatment, ISO PMID:25476077
- Akt1 (Akt serine/threonine kinase 1): IGI PMID:19124556
- Hmgb1 (high mobility group box 1): treatment, ISO PMID:24058610
- Il1b (interleukin 1 beta): IEP PMID:20574227; ISO PMID:20452617; ISO PMID:22007788
- Il1r1 (interleukin 1 receptor, type I): IMP PMID:17901159
- Il1rn (interleukin 1 receptor antagonist): ISO PMID:22782699
- Fos (Fos proto-oncogene, AP-1 transcription factor subunit): treatment, ISO PMID:34986829
- Trpa1 (transient receptor potential cation channel, subfamily A, member 1): treatment, ISO PMID:23846257
- Serpine1 (serine (or cysteine) peptidase inhibitor, clade E, member 1): ISO PMID:18768578
- Erbb2 (erb-b2 receptor tyrosine kinase 2): ameliorates, ISO PMID:30813222
- Pik3cg (phosphatidylinositol-4,5-bisphosphate 3-kinase catalytic subunit gamma): IMP PMID:16374167
- Mmp7 (matrix metallopeptidase 7): ISO PMID:21567117; ISO PMID:21935365
- Atp1a2 (ATPase, Na+/K+ transporting, alpha 2 polypeptide): ISO PMID:18424620
- Tacr1 (tachykinin receptor 1): ISO PMID:20176632
- Axin2 (axin 2): ISO PMID:21935365
- Il22b (interleukin 22B): ISO PMID:20463292
- Scgb1a1 (secretoglobin, family 1A, member 1): IMP PMID:15608088
- Il22 (interleukin 22): ISO PMID:20463292
- Il10 (interleukin 10): treatment, ISO PMID:22106021; ISO PMID:23890086

Further genes annotated to more specific terms (34):
- Bax (BCL2-associated X protein)
- Bid (BH3 interacting domain death agonist)
- Casp3 (caspase 3)
- Casp8 (caspase 8)
- Casp9 (caspase 9)
- Cat (catalase)
- Ccbe1 (collagen and calcium binding EGF domains 1)
- Ccl7 (C-C motif chemokine ligand 7)
- Cd209a (CD209a antigen)
- Chi3l1 (chitinase 3 like 1)
- Cxcl1 (C-X-C motif chemokine ligand 1)
- Dag1 (dystroglycan 1)
- Edn1 (endothelin 1)
- Epas1 (endothelial PAS domain protein 1)
- Flt1 (FMS-like tyrosine kinase 1)
- Gc (vitamin D binding protein)
- Gstm1 (glutathione S-transferase, mu 1)
- Gstp1 (glutathione S-transferase, pi 1)
- Gstt1 (glutathione S-transferase, theta 1)
- H19 (H19, imprinted maternally expressed transcript)
- Hif1a (hypoxia inducible factor 1, alpha subunit)
- Mbl2 (mannose-binding lectin (protein C) 2)
- Mif (macrophage migration inhibitory factor (glycosylation-inhibiting factor))
- Mmp9 (matrix metallopeptidase 9)
- Muc1 (mucin 1, transmembrane)
- Pogz (pogo transposable element with ZNF domain)
- Postn (periostin, osteoblast specific factor)
- Sftpa1 (surfactant associated protein A1)
- Sftpb (surfactant associated protein B)
- Sftpd (surfactant associated protein D)
- Tnf (tumor necrosis factor)
- Trp53 (transformation related protein 53)
- Txn1 (thioredoxin 1)
- Vdr (vitamin D (1,25-dihydroxyvitamin D3) receptor)

Disease: Ventilator-Induced Lung Injury
Lung damage that is caused by the adverse effects of PULMONARY VENTILATOR usage. The high frequency and tidal volumes produced by a mechanical ventilator can cause alveolar disruption and PULMONARY EDEMA.
Identifier: DOID:9000945
Synonyms: Ventilator-Induced Lung Injuries
Parent terms: is a Lung Injury
Child terms with annotated genes: bronchopulmonary dysplasia (38); Pneumonia, Ventilator-Associated (1)
